COPII-coated vesicle cargo loading
Mus musculus, Gene Ontology annotations

The formation of a macromolecular complex between the COPII coat proteins and proteins and/or lipoproteins that are going to be transported by the COPII vesicle to the Golgi.

Identifier: GO:0090110
Synonyms: cargo loading into COPII vesicle; cargo loading into COPII-coated vesicle; cargo selection into COPII-coated vesicle
Parent terms: is a vesicle cargo loading; is a intracellular transport; part of COPII-coated vesicle budding
Aspect: biological process
Evidence codes: IBA biological aspect of ancestor; IDA direct assay; IEA electronic annotation; IMP mutant phenotype; ISO sequence orthology; ISS sequence or structural similarity

Genes annotated directly (19):
- Sec24a (SEC24 homolog A, COPII coat complex component): involved in, ISS; IBA; IEA; ISO
- Surf4 (surfeit gene 4): involved in, IMP PMID:33186557
- Sec31a (SEC31 homolog A, COPII coat complex component): involved in, IBA; IEA; ISO
- Sec31b (SEC31 homolog B, COPII coat complex component): involved in, IBA
- Preb (prolactin regulatory element binding): acts upstream of or within, ISO
- Sec24d (SEC24 homolog D, COPII coat complex component): involved in, ISO
- Sec23b (SEC23 homolog B, COPII coat complex component): involved in, IBA
- Sec13 (SEC13 homolog, nuclear pore and COPII coat complex component): involved in, IEA; ISO
- Cideb (cell death-inducing DNA fragmentation factor, alpha subunit-like effector B): involved in, IDA PMID:30858281
- Sar1a (secretion associated Ras related GTPase 1A): involved in, ISS; ISO
- Mia3 (MIA SH3 domain ER export factor 3): involved in, ISS; ISO
- Sec24b (SEC24 homolog B, COPII coat complex component): involved in, ISO
- Sec23a (SEC23 homolog A, COPII coat complex component): involved in, ISS; IBA; IEA; ISO
- Sec24c (SEC24 homolog C, COPII coat complex component): involved in, IBA; ISO
- Tbc1d20 (TBC1 domain family, member 20): involved in, IEA; ISO
- Mia2 (MIA SH3 domain ER export factor 2): involved in, ISS
- Rab1a (RAB1A, member RAS oncogene family): involved in, IEA; ISO
- Scap (SREBF chaperone): involved in, ISS
- Sar1b (secretion associated Ras related GTPase 1B): involved in, ISS; IEA; ISO
